Organism: Homo sapiens
Source: miEAA, miRTarBase mature

microRNAs (5):
hsa-miR-6884-3p, hsa-miR-630, hsa-miR-3613-3p, hsa-miR-4742-3p, hsa-miR-587

microRNA set: KCNMB3
